Transcription factor: ZNF583 (zinc finger protein 583)
Species: Homo sapiens
Database: ChEA3, Enrichr query co-occurrence library
Content: the 300 genes that most often appear with the factor in gene lists submitted for enrichment analysis

Co-occurring genes (298):
EGR1, HOOK2, POPDC1, ZNF569, SERPINB8, THBS1, ZNF570, PXDN, NCOA3, ATF3, SMIM29, CDKN1A, ZNF582, LPAR1, BHLHE40, OSER1, DPYSL2, ZNF470, CPA4, LRIG1, DLEC1, AURKB, CCN2, DDR2, FOS,
ZNF566, ZFP82, ARID5B, GNPDA1, ZNF420, VSIG2, EDN1, PTP4A3, FGFR1, ZNF43, COLEC11, MYC, CXCL10, DDIT4, ZNF416, ARRDC4, PLPPR3, LCOR, TP53INP1, CHD6, PCDHB16, FEM1C, ZNF667, CXCR4, EPHA4,
SOCS2, PCDH9, TCF7L2, IFIT2, IFIT3, CADPS2, ZNF571, ZNF382, PRNP, ID1, TXNIP, ZFP28, PDPK1, POLR1G, ZNF260, VCAN, METAP2, HOOK1, JUN, ZNF615, GDF15, DUSP12, ZNF91, NRP1, HDAC9,
ZNF426, ANTXR2, ZNF568, SLC16A6, ZNF790, NR4A2, IGFBP5, DSEL, SAMD9L, PDE4B, PDE4D, POLR2D, ZNF268, BCAT1, TSHZ3, ARRDC3, ADAMTS1, ZNF879, HHAT, CDK6, CCND2, PLK2, ZNF480, BTG2, ASNS,
TSC22D3, FST, CEMIP2, ZNF606, ZNF551, ZNF528, PIGU, MLF2, EFEMP1, ARHGAP42, ZNF614, SPRY1, FZD9, RORA, GATD3, NREP, ZNF772, TGFB2, BTG1, RHOB, CYP1B1, RGS2, RND3, CHAC1, NFIA,
ZNF235, CITED2, SATB1, GADD45B, MELTF, ZNF331, ZNF239, MAP1B, ZNF573, ZNF471, ZNF461, ZNF345, CDH19, ZSCAN18, TNFAIP3, MEF2C, KLF6, ZNF180, KLF7, BACH2, KLF4, ETS1, TENT5A, SLC7A11, CADM1,
SGK1, EFNA2, HECA, POLR1B, MXD1, FOSB, ADM, CPEB4, ZNF773, ZNF329, ZFP37, TRAF3, ZIK1, ZFP30, KLF2, KCNMA1, NDRG1, DUSP5, ZNF502, ZNF485, ZNF181, KLF12, INSIG1, ZNF256, DUSP10,
NBEA, CISD2, ID3, PRDM1, ADRB2, ZNF585A, ZNF429, ZNF567, ZNF793, TENT5C, SYTL2, B3GNT2, HBEGF, TLE4, ANXA1, ZNF594, ZNF549, ZNF559, ZNF613, IQGAP2, CCN1, ZBTB38, CCL2, ZNF829, ZNF248,
ZNF776, IKZF2, ZEB2, KIF5C, BDNF, MRTFA, PKN1, CD83, NR2F1, DKK1, SLC22A5, ZNF253, ZNF649, ZNF527, FBN1, S1PR1, GEM, BCL6, ZNF226, ZNF441, ZNF682, FANCA, CELSR1, HMGCS1, ETV5,
NMNAT2, SLC6A9, ZFHX3, AKAP12, SLFN5, NEDD9, KCTD12, CDC42EP3, SETBP1, ZNF701, ABCA1, PIK3R3, XK, STC2, EPAS1, ABCB1, ANKRD1, ZNF577, ZNF681, PLXNA2, SLC40A1, GATA3, PLAG1, DHX8, ZFP90,
SIPA1L2, DDIT3, IGFBP3, ID2, KLF9, ZNF10, ZNF607, ITM2C, ZC3H12C, BCL2, COL5A1, MEIS2, PLCB4, FLI1, ZNF675, CTDSP2, RIPOR2, LONRF2, IRS1, NEGR1, SORL1, DIXDC1, DUSP6, SOX9, IL7R,
ZHX2, NEURL1, CDH2, ZNF14, ZNF610, SERPINE1, NIBAN1, COL3A1, FJX1, CDK14, CCNG2, CSGALNACT1, SESN3, TRIB2, ZBTB20, VEGFA, ZNF616, FN1, CYBRD1, ZBTB10, NR4A3, AUTS2, PEG10
